# Lymphatic endothelial cell, Undefined, Non-small Cell Lung Cancer

Organism: Homo sapiens
Source: CellMarker 2.0
Tissue: Undefined
Condition: Non-small Cell Lung Cancer

Marker genes (1):
- PROX1 (prospero homeobox 1): experiment (PMID 31935371)

Cell Ontology: CL:0002138
Papers: An Integrated Gene Expression Landscape Profiling Approach to Identify Lung Tumor Endothelial Cell Heterogeneity and Angiogenic Candidates. Cancer cell 2020 (PMID 31935371)
